Organism: Homo sapiens
Source: Gene Ontology annotations
Aspect: molecular function
Evidence codes: EXP inferred from experiment; IBA biological aspect of ancestor; IDA direct assay; IEA electronic annotation; IPI physical interaction; NAS non-traceable author statement; TAS traceable author statement

Genes annotated directly (14):
- ERN1 (endoplasmic reticulum to nucleus signaling 1): enables, IPI with PDGFRB PMID:26315405
- IL1R1 (interleukin 1 receptor type 1): enables, IPI with PDGFRB PMID:16477012
- ITGA5 (integrin subunit alpha 5): enables, TAS PMID:19267251
- ITGB3 (integrin subunit beta 3): enables, TAS PMID:19267251
- LYN (LYN proto-oncogene, Src family tyrosine kinase): enables, IEA
- PDGFA: enables, IDA PMID:2439522; IPI with PDGFRA PMID:2536956; IDA PMID:2836953; IBA
- PDGFB: enables, NAS PMID:1661670; EXP (has input PDGFRB) PMID:20534510; IDA PMID:2439522; IPI with PDGFRA PMID:2536956; 2 more
- PDGFC: enables, IPI with PDGFRA PMID:10806482; IBA; IEA
- PDGFD: enables, IBA
- PDGFRA: enables, IPI with PDGFRB PMID:2542288; IEA
- PDGFRB: enables, IPI with PDGFRA PMID:2542288; IEA
- PTPRJ (protein tyrosine phosphatase receptor type J): enables, IPI with PDGFRB PMID:10821867
- VEGFA: enables, IPI with PDGFRB PMID:17470632; IPI with PDGFRA PMID:17470632
- VEGFD: enables, TAS PMID:9479493

Complexes and other annotated entities (5):
- PDGF receptor alpha - PDGF-AA complex: enables, NAS PMID:11297552
- Platelet-derived growth factor AA complex: enables, IPI PMID:7679113
- Platelet-derived growth factor AB complex: enables, IPI PMID:7679113
- Platelet-derived growth factor BB complex: enables, IPI PMID:7679113
- Vascular endothelial growth factor A complex: enables, IPI PMID:17470632

GO term: platelet-derived growth factor receptor binding
Binding to a platelet-derived growth factor receptor.
Identifier: GO:0005161
Synonyms: PDGF receptor binding; PDGFR binding
Parent terms: is a growth factor receptor binding
